methylammonium channel activity
Mus musculus, Gene Ontology annotations

Enables the energy-independent facilitated diffusion of methylammonium through a transmembrane aqueous pore or channel. Methylammonium is CH3NH2.

Identifier: GO:0015264
Parent terms: is a methylammonium transmembrane transporter activity; is a channel activity
Aspect: molecular function
Evidence codes: ISO sequence orthology; ISS sequence or structural similarity

Genes annotated directly (1):
- Aqp8 (aquaporin 8): enables, ISS; ISO
